Organism: Xenopus tropicalis
Source: Gene Ontology annotations
Aspect: molecular function
Evidence codes: IBA biological aspect of ancestor; IEA electronic annotation

Genes annotated directly (1):
- oxtr: enables, IEA; IBA

GO term: oxytocin receptor activity
Combining with oxytocin to initiate a change in cell activity.
Identifier: GO:0004990
Parent terms: is a G protein-coupled peptide receptor activity
